Organism: Homo sapiens
Source: Harmonizome dataset Pathway Commons Protein-Protein Interactions
Set type: interacting protein
Association: protein-protein associations from low-throughput or high-throughput protein-protein interaction data
Measurement: association by data aggregation

Genes (9):
- PPP1CC (protein phosphatase 1 catalytic subunit gamma)
- HSP90AB1 (heat shock protein 90 alpha family class B member 1)
- HSP90AA1 (heat shock protein 90 alpha family class A member 1)
- UCKL1 (uridine-cytidine kinase 1 like 1)
- UBC (ubiquitin C)
- UBE2L6 (ubiquitin conjugating enzyme E2 L6)
- UBE2L3 (ubiquitin conjugating enzyme E2 L3)
- BTG4 (BTG anti-proliferation factor 4)
- NRF1 (nuclear respiratory factor 1)

Gene list: RNF19B
ring finger protein 19B. This gene encodes a multi-pass membrane protein containing two RING-type and one IBR-type zinc finger motifs. The encoded protin is an E3 ubiquitin-protein ligase that plays a role in the cytotoxic effects of natural killer (NK) cells. Alternative splicing results in multiple transcript variants. There are pseudogenes for this gene on chromosomes X and Y in a possible pseudoautosomal region. [provided by RefSeq, Jul 2014] (NCBI Entrez Gene Database, 127544)
Link: http://www.ncbi.nlm.nih.gov/gene/127544
